Gene set: MP_ABSENT_TERTIARY_OVARIAN_FOLLICLES
Species: Mus musculus
Database: MSigDB 2026.2.Mm, Mammalian Phenotype Ontology
Description: absence of the ovarian follicle in which the primary oocyte attains its full size and is surrounded by an extracellular glycoprotein layer (zona pellucida) that separates it from a peripheral layer of follicular cells permeated by one or more fluid-filled antra; the primary oocyte occupies the cumulus oophorus while the theca of the follicle develops into internal and external layers
Exact source: MP:0011130

Members (9):
Wdr11, Gnrhr, Sh2b1, Ggt1, E330023G01Rik, Redic1, Ptpn6, Prop1, Cdkn1b
